Organism: Homo sapiens
Source: miEAA, miRTarBase mature

microRNAs (1):
hsa-miR-335-5p

microRNA set: FBP2
